Organism: Homo sapiens
Source: Rat Genome Database disease ontology annotations
Evidence codes: EXP inferred from experiment; IAGP association of genotype and phenotype

Genes annotated directly (1):
- DLD: EXP from CTD; IAGP from ClinVar; IAGP from OMIM; 11 more

Disease: dihydrolipoamide dehydrogenase deficiency
A maple syrup urine disease characterized biochemically by a combined deficiency of the branched-chain alpha-keto acid dehydrogenase complex (BCKDC), pyruvate dehydrogenase complex (PDC), and alpha-ketoglutarate dehydrogenase complex (KGDC) and that has material basis in homozygous or compound heterozygous mutation in the DLD gene on chromosome 7q31.
Identifier: DOID:0061204
Synonyms: Congenital Infantile Lactic Acidosis due to LAD Deficiency; DLDD; DLD deficiency; DLD-RELATED DISORDER; E3 Deficiency; Lipoamide Dehydrogenase Deficiency, Lactic Acidosis due to
Parent terms: is a autosomal recessive disease; is a Congenital Infantile Lactic Acidosis; is a maple syrup urine disease
